Disease: congenital myopathy 15
Species: Xenopus tropicalis
Database: Alliance of Genome Resources disease annotations
Description: A congenital myopathy that is characterized by symptom onset soon after birth and that has material basis in heterozygous mutation in the TNNC2 gene on chromosome 20q13. Affected infants are hypotonic and have severe respiratory insufficiency and feeding problems, sometimes requiring mechanical ventilation or tube feeding.
Identifier: DOID:0081347
Synonyms: CMYO15; CMYP15; MYONRI; MYOPATHY, CONGENITAL, WITH NEONATAL RESPIRATORY INSUFFICIENCY
Parent terms: is a autosomal dominant disease; is a congenital myopathy; is a neonatal respiratory failure
Evidence codes: IEA electronic annotation

Associated genes (1):
- tnnc2 (troponin C2, fast skeletal type): implicated via orthology, IEA based on TNNC2 (Hsa)
